Organism: Mus musculus
Source: Enrichr library MGI Mammalian Phenotype 2017
Set type: genes associated with a phenotype

Genes (10):
- Hoxa1 (homeobox A1)
- Dlx5 (distal-less homeobox 5)
- Lmo4 (LIM domain only 4)
- Lmx1a (LIM homeobox transcription factor 1 alpha)
- Six1 (sine oculis-related homeobox 1)
- Tbx1 (T-box 1)
- Fign (fidgetin)
- Gata3 (GATA binding protein 3)
- Otx1 (orthodenticle homeobox 1)
- Hmx3 (H6 homeobox 3)

Gene list: MP:0000036 absent semicircular canals
